Disease: diabetic polyneuropathy
Species: Homo sapiens
Database: Rat Genome Database disease ontology annotations
Identifier: DOID:12785
Synonyms: diabetes mellitus with polyneuropathy; polyneuropathy in diabetes
Parent terms: is a diabetic neuropathy
Evidence codes: IEP expression pattern

Genes annotated directly (1):
- AGER (advanced glycosylation end-product specific receptor): IEP PMID:17427284
